negative regulation of dense core granule biogenesis (GO:2000706)
Rattus norvegicus, miEAA, GO Annotations indirect mature

microRNAs (1):
rno-miR-29a-3p
